Organism: Rattus norvegicus
Source: Rat Genome Database disease ontology annotations
Evidence codes: ISO sequence orthology; ISS sequence or structural similarity

Genes annotated directly (1):
- Mvk (mevalonate kinase): ISO from OMIM; ISO from ClinVar PMID:10369261; ISS from MouseDO

Disease: hyperimmunoglobulinemia D periodic fever syndrome
A hyperimmunoglobulin syndrome that is characterized as periodic fever from early infancy accompanied by elevated serum C-reactive protein and that has material basis in homozygous or compound heterozygous mutation in the gene encoding mevalonate kinase (MVK) on chromosome 12q24.
Identifier: DOID:0081450
Synonyms: hyper IgD syndrome; hyper IgD syndromes; HYPERIMMUNOGLOBULIN D WITH PERIODIC FEVER; hyperimmunoglobulinemia D; hyperimmunoglobulinemia D and periodic fever syndrome; periodic fever, Dutch type
Parent terms: is a hyperimmunoglobulin syndrome
